Polypterus ornatipinnis: curated Gene Ontology annotations
Source: UniProt-GOA
Evidence codes: ISS sequence or structural similarity

NADH dehydrogenase (ubiquinone) activity (molecular function, GO:0008137)
- MT-ND4L (NADH-ubiquinone oxidoreductase chain 4L): enables, ISS

cytochrome-c oxidase activity (molecular function, GO:0004129)
- mt-co1 (Cytochrome c oxidase subunit 1): enables, ISS
- mt-co2 (Cytochrome c oxidase subunit 2): enables, ISS
- mt-co3 (Cytochrome c oxidase subunit 3): enables, ISS

proton channel activity (molecular function, GO:0015252)
- mt-atp6 (ATP synthase F(0) complex subunit a): enables, ISS

proton motive force-driven ATP synthesis (biological process, GO:0015986)
- mt-atp6: involved in, ISS

proton transmembrane transport (biological process, GO:1902600)
- mt-atp6: involved in, ISS

mitochondrial inner membrane (cellular component, GO:0005743)
- mt-co1: located in, ISS
- mt-cyb (Cytochrome b): located in, ISS
- mt-co2: located in, ISS
- mt-co3: located in, ISS

proton-transporting ATP synthase complex (cellular component, GO:0045259)
- mt-atp6: part of, ISS

respiratory chain complex I (cellular component, GO:0045271)
- MT-ND4L: part of, ISS

respiratory chain complex IV (cellular component, GO:0045277)
- mt-co1: part of, ISS
- mt-co2: part of, ISS
- mt-co3: part of, ISS
